chemoattractant activity involved in axon guidance
Homo sapiens, miEAA, miRPathDB GO Molecular function mature

microRNAs (4):
- hsa-miR-190a-3p
- hsa-miR-33a-3p
- hsa-miR-4307
- hsa-miR-5011-5p
